Organism: Homo sapiens
Source: ChEA3 tissue library, retina
Content: genes co-expressed with the factor in samples of this tissue

Co-expressed genes (300):
KMT5B NCAM1 GPM6A SF3B1 NRCAM EPC2 C2CD5 BACH2 MTERF2 ZFP62 DMTF1 SLC25A27 SENP7 MAGI1 TOP2B BHLHE22 C9orf72 ZNF84 PNISR PTPRZ1 LRRTM2 CLK1 GTF2I CLASP2 OGA
MATR3 UBXN7 CSRNP3 TIA1 GLCCI1 CREBZF NSD3 SOX4 CCDC88A MPPED2 RCOR3 DPY19L2 CREB1 LSM11 MAB21L1 THSD7A PLPPR1 RIMBP2 MSL2 KIDINS220 FAM184A GRIP1 YTHDC1 MOB3B TRMT13
NAA16 SORCS1 CCNG2 HECTD2 PAN3 NR2C2 SOX2 MED13L CCNT2 CRACD LGR4 PTPRD ZNF704 EPM2AIP1 ZNF608 EPC1 FBXW7 MAPK8 TMTC2 PTPRO NWD2 ZSWIM5 RBM5 AGO4 TTC14
ZDHHC17 SECISBP2 STON1 SRGAP3 GTF2IRD2B NKTR EFCAB7 TRIM9 TRIM24 KLF12 FAM184B MYB DENND11 MLLT10 MEIS1 ASCL1 ATF7IP HEYL KIAA0408 SNAPC3 ILDR2 BCLAF1 TNKS PURG ZNF300
LRRN3 NEUROD4 ZNF117 CLK4 PCGF3 GTF2IP1 TRIM52 HNRNPH1 NSG2 PDIK1L ADGRL2 U2SURP MTERF4 WDR19 DACH1 ZNF248 NR2C1 ZBTB18 AIF1L ZNF662 CNOT6 SRRM4 ZNF354C NREP VASH2
USP47 TRIM67 CCDC14 EMSY RBM6 TTC21B RASGEF1B P2RY1 RSRC2 FUBP1 ZBED5 RNF144A ZKSCAN7 UBN2 CNTRL AGAP4 MARCKS RP3-403A15.5 SEMA6A SCN2A CGGBP1 ARHGEF26 RORB SNRPGP10 UBR5
ZSCAN26 HNRNPDL KMT2E SFPQ RNPC3 SUPT7L DCLK2 POGZ ADGRB3 NR2E1 PHIP RPL12P30 PGAP1 NEUROG2 STOX2 WDR48 KDM3A SSBP2 ARMC8 TRIM33 EML1 ANKRD10 DCAF8 LHX9 ANAPC4
UHRF2 GRIK2 LZTFL1 SAMTOR CASD1 PCDHB15 PUM2 CADM3 CASTOR3P CPSF6 RSPO2 C2orf68 PRDM1 SLC4A8 USPL1 PRP4K ZNF502 CELF2 FAM117B ZNF454 RFX3 CHD7 DCTN4 RNF38 C11orf87
RBBP4 PBX1 ARGLU1 PTBP2 ZFP37 NES ZNF197 TSTD2 GTF2IP4 CCT6A3P SCN3A CUX2 SREK1 MTF2 STXBP5L SUPT20H CNOT2 JAKMIP2 DHX9 CNOT6L EML4 TFAP2B ZNF318 BTAF1 ADAM22
FABP7 GRIA4 TTLL7 KLHL7 ZNF3 PRKAR2B ZBTB10 SCN3B ARHGAP21 NSUN6 NUDT3 TMTC4 TRIM71 SYT6 ARK2C GLI3 MAP3K7 MAP1B PHC1 ZSCAN9 DCAF17 HNRNPU TRDMT1 SMARCAD1 CDH12P2
C3orf70 SLCO5A1 MARCHF8 PAPOLG ZEB2 RIMS3 ZNF22 AMER2 PAX6 GRIA2 RBM4B CEP290 SORCS2 ARHGEF7 PPIEL RALGPS2 RBM8A ZBTB26 STAG3 KAT6B RAD21 SULT1C4 KLHL23 PDE7A AKT3
ZNF596 ZNF292 FUT9 ERV3-1 TOX3 C14orf39 ANGPTL1 TRIB2 RP4-635E18.9 RBM33 DNMT3A PROKR1 ZNF140 KIT RBPJ LATS1 PCF11 RSF1 ZSCAN23 RP11-480N24.4 PKIA CADPS FNBP4 USP42 ZNF638

Transcription factor: CXXC4 (CXXC finger protein 4)
